PC(18:3(9Z,12Z,15Z)/16:1(9Z))
Homo sapiens, Harmonizome dataset HMDB Metabolites of Enzymes

Link: http://www.hmdb.ca/metabolites/HMDB08200
Set type: metabolite
Association: protein-metabolite associations by manual literature curation
Measurement: association by literature curation

Genes (77):
PLA2G3, PNPLA6, PITPNM2, LPCAT1, PLA2G4A, ATP8A2, PLA2G4F, PLB1, PLSCR5, PITPNB, PITPNA, APOA5, PLA2G2D, PLA2G4B, PEBP1, ATP8B2, PLSCR4, ATP8A1, ATP11A, PLA2G2F, LPCAT2, PLCD3, LRAT, PLA2G4D, PLA2G10,
ATP10B, SGMS1, PLA2G12A, ATP9A, PLA2G4C, CHKA, PLD6, ATP8B3, ATP11C, CLC, ATP10D, PEBP4, SCGB1A1, PITPNM1, ATP8B1, PLA2G4E, CEPT1, PCYT1B, BDH1, SGMS2, PLD3, PLTP, LYPLA2, PLA2G1B, ATP8B4,
PLA2G5, PLA2G6, PLA2G2C, PLD1, PCYT1A, PLSCR3, PLA2G12B, PLA2G2A, PTDSS1, LCAT, LYPLA1, ATP11B, PEMT, PLD4, PLSCR1, PLA2G2E, MOGAT2, LPCAT3, PITPNM3, PCTP, ATP10A, CHPT1, PLSCR2, PLD2, ABCB4,
ARFGAP1, PLA2G15
